Organism: Escherichia coli K-12
Source: Gene Ontology annotations
Aspect: biological process
Evidence codes: EXP inferred from experiment; IBA biological aspect of ancestor; IDA direct assay; IEA electronic annotation; NAS non-traceable author statement

Genes annotated directly (14):
- acrA (multidrug efflux pump membrane fusion lipoprotein AcrA): involved in, IDA PMID:15155734; NAS PMID:15743938; IBA; IEA
- acrB (multidrug efflux pump RND permease AcrB): involved in, IDA PMID:15155734
- acrD (multidrug efflux pump RND permease AcrD): involved in, NAS PMID:15743938
- acrE (multidrug efflux pump membrane fusion lipoprotein AcrE): involved in, EXP PMID:10518736; IBA; IEA
- acrF (multidrug efflux pump RND permease AcrF): involved in, EXP PMID:10518736
- emrA (multidrug efflux pump membrane fusion protein EmrA): involved in, NAS PMID:17210767
- emrB (multidrug efflux pump membrane subunit EmrB): involved in, NAS PMID:17210767
- emrK (tripartite efflux pump membrane fusion protein EmrK): involved in, NAS PMID:19721076
- emrY (tripartite efflux pump membrane subunit EmrY): involved in, NAS PMID:19721076
- mdtA (multidrug efflux pump membrane fusion protein MdtA): involved in, NAS PMID:20038594
- mdtB (multidrug efflux pump RND permease subunit MdtB): involved in, NAS PMID:20038594
- mdtC (multidrug efflux pump RND permease subunit MdtC): involved in, NAS PMID:20038594
- mdtE (multidrug efflux pump membrane fusion protein MdtE): involved in, IBA
- tolC (outer membrane channel TolC): involved in, EXP PMID:10518736; IDA PMID:15155734; NAS PMID:15743938; NAS PMID:17210767; 2 more

Complexes and other annotated entities (6):
- AcrAB-TolC multidrug efflux transport complex: involved in, IDA PMID:15155734
- AcrAD-TolC multidrug efflux transport complex: involved in, NAS PMID:15743938
- AcrEF-TolC multidrug efflux transport complex: involved in, EXP PMID:10518736
- EmrAB-TolC multidrug efflux transport system: involved in, NAS PMID:17210767
- EmrKY-TolC multidrug efflux transport system: involved in, NAS PMID:19721076
- MdtABC-TolC multidrug efflux transport complex: involved in, NAS PMID:20038594

GO term: xenobiotic detoxification by transmembrane export across the cell outer membrane
A process that reduces or removes the toxicity of a xenobiotic by exporting it outside the cell through the outer membrane.
Identifier: GO:0140330
Parent terms: is a xenobiotic transport; is a export across cell outer membrane; part of detoxification
